Organism: Homo sapiens
Source: CellMarker 2.0
Tissue: Umbilical cord blood
Condition: normal

Marker genes (2):
- GYPA (glycophorin A (MNS blood group)): reported as GPA; experiment (PMID 25870831)
- TFRC (transferrin receptor): reported as TFR; experiment (PMID 25870831)

Cell type: Erythroid cell, Umbilical cord blood
Cell Ontology: CL:0000232
Papers: The Effect of Baicalin as A PPAR Activator on Erythroid Differentiation of CD133(+)Hematopoietic Stem Cells in Umbilical Cord Blood. Cell journal 2015 (PMID 25870831)
